Relations of Homo sapiens GGA1 in MSigDB transcription factor motif sets, through Pathway Commons

GGA1 has its expression controlled by E2F1; E4F1; ELK1; GABPA; GABPB2; HNF1A; PAX3; SP1; VDR.